Organism: Homo sapiens
Source: Harmonizome dataset GeneRIF Biological Term Annotations
Set type: biological term
Association: gene-biological term associations from literature-supported statements describing functions of genes
Measurement: association by literature curation

Genes (85):
- PTGDS (prostaglandin D2 synthase)
- AVPR2 (arginine vasopressin receptor 2)
- TLR5 (toll like receptor 5)
- HTRA2 (HtrA serine peptidase 2)
- PRKAR2A (protein kinase cAMP-dependent type II regulatory subunit alpha)
- TIMP3 (TIMP metallopeptidase inhibitor 3)
- PRSS1 (serine protease 1)
- MANF (mesencephalic astrocyte derived neurotrophic factor)
- F12 (coagulation factor XII)
- ADIPOR2 (adiponectin receptor 2)
- ADIPOR1 (adiponectin receptor 1)
- AIM2 (absent in melanoma 2)
- CYP2E1 (cytochrome P450 family 2 subfamily E member 1)
- TSLP (thymic stromal lymphopoietin)
- PTH (parathyroid hormone)
- CTSB (cathepsin B)
- CD36 (CD36 molecule (CD36 blood group))
- RAMP2 (receptor activity modifying protein 2)
- GOLM1 (golgi membrane protein 1)
- TLR1 (toll like receptor 1)
- TLR4 (toll like receptor 4)
- ABCG2 (ATP binding cassette subfamily G member 2 (JR blood group))
- SLC2A4 (solute carrier family 2 member 4)
- NOX5 (NADPH oxidase 5)
- APOC1 (apolipoprotein C1)
- THBS1 (thrombospondin 1)
- BDKRB2 (bradykinin receptor B2)
- ADAR (adenosine deaminase RNA specific)
- TLR9 (toll like receptor 9)
- TLR2 (toll like receptor 2)
- ASGR2 (asialoglycoprotein receptor 2)
- TNFRSF11A (TNF receptor superfamily member 11a)
- KCNA3 (potassium voltage-gated channel subfamily A member 3)
- FGF12 (fibroblast growth factor 12)
- SLC5A5 (solute carrier family 5 member 5)
- HAMP (hepcidin antimicrobial peptide)
- LGALS3 (galectin 3)
- VPS39 (VPS39 subunit of HOPS complex)
- CEL (carboxyl ester lipase)
- MMP14 (matrix metallopeptidase 14)
- DEFA1 (defensin alpha 1)
- SERPINA1 (serpin family A member 1)
- ADM (adrenomedullin)
- TGM5 (transglutaminase 5)
- HYAL2 (hyaluronidase 2)
- CD22 (CD22 molecule)
- TLR6 (toll like receptor 6)
- PCSK9 (proprotein convertase subtilisin/kexin type 9)
- CALCRL (calcitonin receptor like receptor)
- PPM1F (protein phosphatase, Mg2+/Mn2+ dependent 1F)
- CA4 (carbonic anhydrase 4)
- PSEN1 (presenilin 1)
- TNFRSF1A (TNF receptor superfamily member 1A)
- RAMP3 (receptor activity modifying protein 3)
- KLRD1 (killer cell lectin like receptor D1)
- KLRC3 (killer cell lectin like receptor C3)
- APOL1 (apolipoprotein L1)
- GNLY (granulysin)
- APOA5 (apolipoprotein A5)
- TGM2 (transglutaminase 2)
- PRKCSH (PRKCSH beta subunit of glucosidase II)
- PTGDR (prostaglandin D2 receptor)
- ELP6 (elongator acetyltransferase complex subunit 6)
- AKT1S1 (AKT1 substrate 1)
- P2RY11 (purinergic receptor P2Y11)
- IL4 (interleukin 4)
- CLU (clusterin)
- IL15 (interleukin 15)
- FCER1A (Fc epsilon receptor Ia)
- DCN (decorin)
- STAT6 (signal transducer and activator of transcription 6)
- GJB1 (gap junction protein beta 1)
- PDCD6IP (programmed cell death 6 interacting protein)
- LDLR (low density lipoprotein receptor)
- CAMP (cathelicidin antimicrobial peptide)
- PRKCA (protein kinase C alpha)
- HRH4 (histamine receptor H4)
- TYROBP (transmembrane immune signaling adaptor TYROBP)
- GRIA1 (glutamate ionotropic receptor AMPA type subunit 1)
- CTLA4 (cytotoxic T-lymphocyte associated protein 4)
- HMGB1 (high mobility group box 1)
- SLC4A1 (solute carrier family 4 member 1 (Diego blood group))
- ACTN4 (actinin alpha 4)
- PIBF1 (progesterone immunomodulatory binding factor 1)
- ULBP1 (UL16 binding protein 1)

Set: intracellularly
